# Furunculosis

Organism: Homo sapiens
Source: Harmonizome dataset DisGeNET Gene-Disease Associations
Set type: disease
Association: gene-disease associations curated from genetic association studies
Measurement: genetic association by data aggregation from genome-wide association and other genetic association studies

Genes (7):
- CD274 (CD274 molecule)
- CD69 (CD69 molecule)
- IL10 (interleukin 10)
- IL2RA (interleukin 2 receptor subunit alpha)
- ISG20 (interferon stimulated exonuclease gene 20)
- MBL2 (mannose binding lectin 2)
- SLC9A6 (solute carrier family 9 member A6)

Link: https://www.disgenet.org/browser/0/1/0/C0016867
